Organism: Homo sapiens
Source: miEAA, miRTarBase mature

microRNAs (2):
- hsa-miR-891b
- hsa-miR-627-3p

microRNA set: TLR8
